Organism: Homo sapiens
Source: Harmonizome dataset Pathway Commons Protein-Protein Interactions
Set type: interacting protein
Association: protein-protein associations from low-throughput or high-throughput protein-protein interaction data
Measurement: association by data aggregation

Genes (10):
VAMP3, STX6, SLC9A7, VAMP4, SNAP23, STX8, PLAU, PAXIP1, CREB3, STX4

Gene list: SCAMP5
secretory carrier membrane protein 5.  (NCBI Entrez Gene Database, 192683)
Link: http://www.ncbi.nlm.nih.gov/gene/192683
